Organism: Caenorhabditis elegans
Source: WormEnrichr library GO Biological Process AutoRIF
Set type: genes linked to the term through PubMed papers that mention both

Genes (33):
gna-2 lin-40 lys-4 npr-3 eor-1 lin-11 set-1 morc-1 jmjd-1.2 wago-4 set-18 hsf-1 pmk-1 daf-7 nhr-23 lin-12 set-32 blmp-1 dpy-7 daf-16 rbr-2 cebp-1 ptr-4 lpr-5 set-2
nipi-3 emb-4 jmjd-3.1 sams-1 mau-2 glh-1 swsn-1 hrde-1

Set: regulation of gene expression, epigenetic (GO:0040029)
